microRNA set: commitment complex (GO:0000243)
Species: Mus musculus
Database: miEAA, GO Annotations indirect mature

microRNAs (1):
mmu-miR-181a-5p
